Organism: Homo sapiens
Source: DSigDB
Evidence: Therapeutic Target Database

Inhibitor (7):
- PRKCA (protein kinase C alpha)
- PRKCH (protein kinase C eta)
- PRKCD (protein kinase C delta)
- PRKCE (protein kinase C epsilon)
- PRKCG (protein kinase C gamma)
- PRKCQ (protein kinase C theta)
- PRKCB (protein kinase C beta)

Compound: Prostratin
